Organism: Homo sapiens
Source: HGNC gene groups

Members (28):
AGBL2 CPA5 CPA6 CPA3 CPD PRCP CPA2 CPXM2 CPA1 AGTPBP1 AEBP1 CPN1 AGBL4 SCPEP1 AGBL5 CPE CPZ CPVL CPQ CPB2 AGBL3 CPN2 CPXM1 CPB1 CPM
CPO CPA4 AGBL1

Gene group: M14 carboxypeptidases (CP)
A carboxypeptidase ( EC number 3.4.16 - 3.4.18) is a protease enzyme that hydrolyzes (cleaves) a peptide bond at the carboxy-terminal (C-terminal) end of a protein or peptide. (Contrast with an aminopeptidase, which cleaves peptide bonds at the other end of the protein.) Humans, animals, and plants contain several types of carboxypeptidases that have diverse functions ranging from catabolism to protein maturation. References: PMID:2920728, PMID:25204196, PMID:11766880, PMID:8344943.
Identifier: HGNC group 1321
